Organism: Bos taurus
Source: Gene Ontology annotations
Aspect: biological process
Evidence codes: IEA electronic annotation; ISS sequence or structural similarity

Genes annotated directly (3):
- BMP4 (bone morphogenetic protein 4): involved in, IEA; ISS
- INHBA (inhibin subunit beta A): involved in, ISS; IEA
- OSR2 (odd-skipped related transciption factor 2): involved in, ISS

Genes annotated directly: involved in, IEA (11):
A0AAF6YHR7 AQP3 AXIN2 GAS1 ID3 LAMB1 OSR1 RHOA SP6 SSUH2 WNT10A

Further genes annotated to more specific terms (22):
AMBN AMELX AMELY AMTN ANKH COL1A1 DSPP EDA ENAM FAM20A FAM20C FOXC1 HDAC1 ITGB6 KLK4 KLK5 MMP20 ODAM RELT SLC24A4 STIM1 WNT6

GO term: odontogenesis
The process whose specific outcome is the progression of a tooth or teeth over time, from formation to the mature structure(s). A tooth is any hard bony, calcareous, or chitinous organ found in the mouth or pharynx of an animal and used in procuring or masticating food.
Identifier: GO:0042476
Synonyms: odontogeny; odontosis; tooth morphogenesis
Parent terms: is a animal organ morphogenesis
Child terms with annotated genes: tooth mineralization (7); odontogenesis of dentin-containing tooth (20); tooth eruption (1)
